# generation of catalytic spliceosome for first transesterification step

Organism: Mus musculus
Source: Gene Ontology annotations
Aspect: biological process
Evidence codes: IBA biological aspect of ancestor; IEA electronic annotation

Formation of a catalytic spliceosome complex ready to perform the first splicing reaction. This occurs by an ATP-dependent conformational change of the pre-catalytic spliceosome.

Genes annotated directly (2):
- Xab2 (XPA binding protein 2): involved in, IBA
- Yju2 (YJU2 splicing factor): involved in, IEA

Identifier: GO:0000349
Synonyms: formation of catalytic spliceosome for first transesterification step
Parent terms: is a protein-RNA complex assembly; part of spliceosomal conformational changes to generate catalytic conformation
